Organism: Homo sapiens
Source: Enrichr library Rummagene kinases
Set type: gene sets mined from supplementary tables of open-access papers
Resource: https://rummagene.com/

Genes (22):
- PDE3A (phosphodiesterase 3A)
- ETNK1 (ethanolamine kinase 1)
- GYS2 (glycogen synthase 2)
- SLCO1B1 (solute carrier organic anion transporter family member 1B1)
- SOX5 (SRY-box transcription factor 5)
- SPX (spexin hormone)
- LDHB (lactate dehydrogenase B)
- SLCO1C1 (solute carrier organic anion transporter family member 1C1)
- PYROXD1 (pyridine nucleotide-disulphide oxidoreductase domain 1)
- AEBP2 (AE binding protein 2)
- ST8SIA1 (ST8 alpha-N-acetyl-neuraminide alpha-2,8-sialyltransferase 1)
- SLCO1B7 (solute carrier organic anion transporter family member 1B7 (putative))
- CMAS (cytidine monophosphate N-acetylneuraminic acid synthetase)
- ABCC9 (ATP binding cassette subfamily C member 9)
- GOLT1B (golgi transport 1B)
- KCNJ8 (potassium inwardly rectifying channel subfamily J member 8)
- SLCO1B3 (solute carrier organic anion transporter family member 1B3)
- IAPP (islet amyloid polypeptide)
- C2CD5 (C2 calcium dependent domain containing 5)
- BCAT1 (branched chain amino acid transaminase 1)
- RECQL (RecQ like helicase)
- SLCO1A2 (solute carrier organic anion transporter family member 1A2)

Gene list: PMC5189935-pmed.1002201.s013.xlsx-HR HER2- Amplification-12P12 1 ERBB2
Study: PMC5189935
